# familial hypocalciuric hypercalcemia 3

Organism: Xenopus tropicalis
Source: Alliance of Genome Resources disease annotations
Evidence codes: IEA electronic annotation

A familial hypocalciuric hypercalcemia that has material basis in heterozygous mutation in the AP2S1 gene on chromosome 19q13.

Associated genes (1):
- ap2s1 (adaptor related protein complex 2 subunit sigma 1): implicated via orthology, IEA based on AP2S1 (Hsa)

Identifier: DOID:0060702
Synonyms: AP2S1-RELATED CONDITION; familial benign hypercalcemia, Oklahoma type; familial benign hypercalcemia, Oklahoma variant; familial benign hypercalcemia, type III; familial hypocalciuric hypercalcemia type 3; familial hypocalciuric hypercalcemia type III
Parent terms: is a familial hypocalciuric hypercalcemia
